Organism: Homo sapiens
Source: GTRD 20.06 (part 4 of 5)
Method: at least one ChIP-seq meta-cluster of the factor in the promoter, -1000 to +100 bp from the transcription start site

Bound genes, continued:
ENSG00000231445, ENSG00000255823, BCL2L13, ANKRD46, RHOBTB2, ZNF583, TTC6, NRG1, ZNF480, ENSG00000242770, IQSEC2, AC008572.1, MAN1C1, IFIT2, FGD6, DENND6B, MIR298, H2BC9, ZCCHC8, NR2C1, DIS3L, RNF26, AC012615.5, ENSG00000268643, ZNF227,
GPHA2, ELN, ZFP57, HEXIM1, SMAP1, COQ3, DDX60, ENSG00000213172, SUSD1, SLC25A5, HYKK, CADM2, AC078929.1, SMIM5, CFAP45, UBL7, DHRS1, VPS28, ACTG1P25, AL160313.1, METTL16, RNASEH1-DT, GRAMD1B, TLCD1, MSL2,
VPS9D1, CASP3, NUDT2, ENSG00000279430, C16orf46, MIA3, HK1, TCTN3, DHX40, PPP4R2, SNHG25, CATSPERG, WDFY1, ENSG00000228782, ZHX2, PLD2, GLB1L, SLC25A38, MYOF, UCN2, LINC01392, AL049597.2, FHIP1A-DT, HEXB, ENSG00000254842,
ENSG00000257848, PHKA1, TTLL13, ZBTB26, ENSG00000259826, TRAF3IP2, RHEBL1, LINC01758, ENSG00000196951, ENSG00000255663, SMAD5, ZNG1E, DDX27, NR4A3, SLC15A4, ARHGAP31-AS1, TAF4, PPP1R12A-AS1, ENSG00000251298, ZNF440, ENSG00000196826, ZCCHC7, ENSG00000269954, AL049552.1, PADI4,
GPR146, ENSG00000235042, METTL22, RIC3, RBL1, SFR1, CDC23, ZNF302, TBPL1, BLOC1S6, C9orf163, HNRNPA2B1, PTCD1, FOXO1, ENSG00000231154, ENSG00000279183, LRRIQ1, WDR1, PPWD1, ENSG00000270149, ARV1, NADK2, AC025752.1, LINC00574, ZNF510,
ABCA4, CFAP57, NMT1, HASPIN, SNORD84, MIR205HG, LASP1, NDUFS7, DIDO1, TSEN2, CLN6, PSMF1, PRIM1, COQ10A, FLNB, ENSG00000225302, ENSG00000253582, ANKRD13C, GNG5, CRBN, MT-ND2, LINC00466, TTC31, TNKS, CTSS,
CXXC1, AC010271.2, AC104662.2, KCNH1, TMEM191C, LPCAT4, NCDN, ISY1, RALA, TMED9, NECTIN2, PSMB7, COPS8, ZCCHC24, FLCN, SLC5A2, AC010201.1, RSU1, PARN, YIPF1, CNNM2, SKP2, HMBOX1, GSR, AC107294.3,
PRADC1, STOX1, FRG1CP, ENSG00000206549, DOP1A, LINC01531, ENSG00000273596, EIF3A, SKA2, IQSEC3, IFRD2, GOPC, ENSG00000230630, UST, RNA5SP298, ERN1, AL591845.1, HAS3, FOXRED1, DMAC2, TBX1, CELF3, MPHOSPH10, ZNF610, AC087623.1,
RAB3C, AC093249.2, PLEKHG6, CEP120, PEBP1, PSMG3-AS1, TMEM52, ZDHHC8BP, MCEE, ENSG00000259060, RPS19, POLE, SRPK1, SNU13, HCFC1R1, PHLDA1, ESPL1, ENSG00000244560, CPSF4, ZBTB9, SH3BGR, MRPS35, FAM228B, ENSG00000230621, LOC105375743,
RPL31P43, CHN1, AL354813.1, KGD4, PER3, SNHG16, HSPE1, SEC14L6, ZCCHC9, ENSG00000272869, BARHL1, EARS2, RAD51B, PRKCSH, MIR378D2HG, PIGL, MON1A, INTS8, MTPN, ZFTRAF1, USP20, ENSG00000188828, SUGT1P3, MAP1LC3A, NIPSNAP3A,
SEL1L3, PHKB, TMEM101, AGR2, ZNRD2, CCDC32, RNF126, SCRIB, ENSG00000120341, LCN8, ATP2C2-AS1, NBPF3, PRDX6, RAB1A, SUGT1P4-STRA6LP, CAST, ENSG00000227919, ARMH1, PDE7A, ARPC1B, DNAJA1, HIRIP3, LINC02983, TIMM44, TDRD9,
PTRH2, ENSG00000250309, MIR5093, LOC124904542, CCDC40, NXPE3, MIR5708, MET, TSLIG1, PROSER2-AS1, GSS, IMMT, TENM2, CPOX, YIF1A, ARHGEF17-AS1, ORC6, LTBP2, AL355303.1, TPD52L1, CABYR, ZNF579, AC129492.2, ATP6V1E2, DGKZ,
WWTR1, NHEJ1, MYO9A, TNNI3, ENSG00000271040, ESCO1, ENO1, ENSG00000258674, EIF1B, VIRMA-DT, NCAPH, ENSG00000111671, ZC3H7B, BCCIP, ARF1, CTNND1, CEP126, ESRP2, CPEB3, DHX29, MIR3935, KHNYN, CNEP1R1, PCP4, NPHP3-AS1,
AMER1, DAP3, BRAF, ENSG00000232912, HDAC7, ENSG00000256030, TPRN, LINC01322, VGF, ACO2, NUP133, CFAP263, ENSG00000280890, EEF1A1, BRD8, PSME2P3, AC012462.2, TXNDC15, ANGEL1, TTC32, NDST1, CAPZB, AC106732.1, FITM2, BMS1P4-AGAP5,
MTMR14, SLC38A9, ENSG00000267321, AC010761.2, CCDC47, M1AP, FAM216A, SCLT1, ENSG00000227406, CDKN2AIP, NUMBL, ENSG00000261832, ENSG00000250938, ATP2B1, AL136301.1, CRCP, ZNF446, CHUK, AC010547.2, TCTN2, GSDMD, NSMAF, AC091965.1, PTPN22, H1-9P,
ENSG00000224031, COPS3, SLC50A1, C11orf24, MTF2, LRRC37A5P, GCAT, ZNF189, MIR4734, TSGA10, ENSG00000197099, ENSG00000235058, EIF2S3, ZNF333, RIOK2, NOS1AP, PCSK7, ENSG00000213904, SPG21, MBTPS2, NTHL1, ETFBKMT, ARL14, CT69, ZC3H14,
TRNAU1AP, MLXIP, ENSG00000237879, C10orf95-AS1, TPT1, AC090948.2, ZNF23, RNU6-648P, AC009336.1, TMEM37, LEKR1, SLC68A1, EVA1A-AS, RSPH1-DT, TMPPE, LINC02288, GOLPH3, PRKG1-AS1, AC128709.3, A2ML1, TRIM56, HSPA4L, TGILR, MRPL3, CDC25C,
LSM11, UQCRQ, LMNB1-DT, ATAD2B, CD22, PMEPA1, PPME1, ACP3, ENSG00000236318, FZD3, RABGEF1P2, GINS1, ABCC10, CERS5, AKR1E2, CBLL1, SAFB, CEMP1, MRPL54, NR4A1, AC008686.1, PRSS12, PABPN1, GEMIN4, RARA,
GTF2H5, CIP2A, NELFCD, RNFT1, NECAB3, ENSG00000225762, CASP9, MTG1, DHRS4, CNIH1, ARSK, NUTF2, AIMP2, TRIM27, LOC105374971, GET4, LCOR, POMT1, IQGAP2, MST1R, STAT4-AS1, TGFBR2, PSMB4, MAP2K7, ENSG00000227008,
RACK1, SLC1A3, ENSG00000278914, RPL5, EIF2B3, VWA8, ETHE1, ZNF732, CACNA2D4, RPS3A, LOC105370941, TAS2R50, PHF8, NFKB2, PPIL4, AL445190.1, ZNF106, AQP10, DIS3L2, MKRN1, PWWP3A, ENSG00000215492, ENSG00000233396, RPS27L, ENSG00000262681,
LOC124900414, CDS1, AC093620.1, AMZ2, CAGE1, AC062004.1, CDK10, GMPR, TMEM35B, SNORD37, WEE2-AS1, FGD4, LINC02453, MED16, PRDX5, ZNF285, AL512625.2, FAM217B, NCAPD2, TBL1X, CHERP, NME2, LRRFIP1, RUFY3, EPM2AIP1,
APLP2, CHD9, LEMD2, ENSG00000256913, TRIP13, SVBP, DIO1, LRRC49, CTF1, RNF20, H2BC20P, CASK, TTLL7, RASA2, RCN3, LMNB1, NAMPT, AC008608.2, IQUB, NCOA6, DNAJC25-GNG10, DCLK1, ANKRD17, RPL37A-DT, TRAPPC5,
PRKRIP1, PDXK, LOC390332, ARMC1, USP25, TMEM131, ENSG00000279123, HIP1R, UQCR10, NCK1, KIAA1217, ENY2, AL049775.2, ZNF484, CHMP1B, RPAP3, FDX1, RAB21, TMEM8B, HLCS, SNHG17, SH3GL1, AC108868.2, CRYL1, CDRT8,
FAM32A, RNVU1-19, TFB2M, ZNF345, FNBP1, HACD4, OSTC, DNAJC13, KCP, ENSG00000169093, AL020997.2, ARHGAP26, MED23, EXOC6, LAPTM4A, NAA60, TCAIM, BCR, ENSG00000260101, ENSG00000236269, ID1, ENSG00000225935, MIR2117HG, LINC02709, KDF1,
ABRACL, C8orf76, ENSG00000260899, LMTK3, RNU6-1110P, MIR4757, EIF4G2, AC137834.2, TIMCC, POMK, HOMER2, SEC24B, RANBP9, LOC101928008, TMEM230, ULBP1, PLCXD2, MIEN1, DZIP1, ENSG00000256514, DCAF8, PATL1, ENSG00000223653, ZNF84-DT, ZNF668,
FPR1, UBE2S, SNHG19, ENSG00000249312, CEBPZ, NME1-NME2, SLC35A1, ENSG00000276089, PIGBOS1, AC007494.2, RPE, TENM1, AC245014.1, DYRK3-AS1, CHD1L, ENSG00000258469, ZNF417, INIP, ABCA2, XRN1, C6orf120, KDM4C, DNAI1, AC004691.1, H3-3B,
ALKBH2, ENSG00000258653, ITGA5, POLR1A, MED29, LRGUK, OSBPL9, ENSG00000251396, CDC37L1, PIGM, SNRPG, PCGF3-AS1, SLAIN2, PALS1, MIR942, PAQR5, AC243829.2, SRR, SSBP3, PAQR4, PAWR, BRINP2, BRIX1, FLJ13224, PPP2R3B,
DYNC2I2, IL17RC, ANKHD1, CYSRT1, CGB2, MTA2, KAT14, ZGRF1, ENSG00000257767, ENSG00000254456, NEDD8, STRADB, ENSG00000224063, PNPT1, ZNF580, DYNLT2B, RNF32, SLC60A1, CREG2, ENSG00000275559, PSMD6, POLR1HASP, WDR46, ZW10, ENSG00000261804,
TAOK1, PPP1R15B, SLC38A7, ENSG00000258829, RPL27, IL1RAP, ENSG00000228027, TBC1D14, TENM3, MIR4435-2, RABL6, FAM193B, MIR4500HG, MAP1S, ZNF44, SLC28A2-AS1, AC015726.2, ENSG00000280362, PTRHD1, ECI1, TOR1A, POLB, MED8, AC013394.1, TREX1,
METTL25, RUBCN, SYNGR3, TNRC6B, ENSG00000247317, FBRS, ZNF562, SRP19, DDIT4, IMMP1L, TEX10, C12orf60, FAF1, FIZ1, SNORA13, ZNF252P-AS1, BICD1-AS1, CHRNB4, LRP3, SNORA64, ENSG00000164053, DRC12, SEC62, ADARB1, MIR5696,
BAZ2A, RGMB, MYL6, ZNF326, ERRFI1, LPIN1, TULP2, AKR1B1, KIAA1328, CCDC25, CPSF7, PRDM16, PHKA2, SELENOK, TAF4B, IFNK, PDE4C, ADAM8, AC022364.1, ACAD10, HEATR1, AC009509.2, ZNF772, FKTN-AS1, ECD,
ZNF260, GLYR1, PERP, SPOP, PTOV1-AS1, PXN, CNOT6L, ENSG00000228293, MICAL3, GADD45A, PRPF6, MRPL32, ZNF785, C1orf116, PGD, KCNQ2, ZNF575, TMPRSS11E, MYO15A, GOSR2, SEMA3A, LENG8, TSLIG3C, HAUS5-DT, MRPL27,
MPV17L2, MCM10, TPRKB, RPL41, RNVU1-34, PARP6, MICOS13, MFSD11, PER1, COPA, AC034102.3, STX5-DT, MIR203A, AURKA, IKZF5, HS1BP3-IT1, LARP6, SLC35F2, ENSG00000243491, INTS9, ANKRD11, RLIMP1, ENSG00000234811, TMEM205, TMOD1,
FKBP4, LOC124905067, FAT2, NDUFAF6, TMEM147, SYPL1, GAR1, FAM120A, GRIP2, BABAM2, ENSG00000279415, FRRS1L, TBC1D31, BRWD1, CARHSP1, NINJ2, SOD1, AC053503.5, ENSG00000280277, ENSG00000230515, SNRPB2, FBXO34-AS1, STAT6, PRDM16-DT, DCK,
ENSG00000256646, FKBP5, PCYOX1, CCDC88C, BRCA2, STUB1, RNVU1-21, PPIB, AC018653.1, PCDH1, AC135050.5, MAK16, NR1D2, ENSG00000268744, DIABLO, INTS1, POLD2, CERT1, SSC5D, ZNF286A, ENSG00000224467, SRRM1, MRPL58, LINC00853, SRM,
TRIM9, EIF4H, AGAP2-AS1, CRYZL1, CGRRF1, SRSF3, ENSG00000277583, ENSG00000232115, ENSG00000283251, TNS1, PGM5P2, CCDC106, PKD1, DNAAF5, CDHR3, DDAH2, FAM86EP, FEZ2, SAP30, HDAC1, MOGS, MRPS31, ZNF90, ENSG00000227036, P2RX7,
RPS12, PIDD1, ENSG00000175170, INSIG1, AC012065.1, SUPT5H, LINC01895, AC244453.2, CALHM5, RFC4, ENSG00000283619, ENSG00000204429, C6orf62, ENSG00000228111, CHML, BORCS5, DTX2, GPS2, ENSG00000259943, RBBP8NL, PDCL3, VWA8-AS1, ENSA, CHRNA6, ELK3,
ESR2, SDF2L1, AC009126.1, UXS1, WDR90, AP001267.1, TNKS2, TRMT1, CNN2, ZNF384, CASP10, RPN2, TGFA, AC037486.1, LINC00513, UCP2, ZNF70, EIF2AK2, USP2, GNB4, C6orf141, TRPC4AP, PRKAB1, LINC01600, CFAP206,
NSG2, LRPAP1, ENSG00000282996, CSMD3, JPX, SLC2A1, MAN1A1, ANKRD12, H2BC6, CHRNE, MAP3K5, ADD3-AS1, ENSG00000241690, DDHD2, PDCD10, WASF1, Metazoa_SRP, PHC2, MRM3, ZBTB43, IMMP2L, FOSB, FGGY, ZFHX3-AS1, MAN1B1,
GPATCH2L, RUSF1-DT, MAP3K12, UCA1, ATP6V0D1, ANKRD10, AC004839.2, AL020996.3, H2AX, PPT1, LOC101927609, RAC1, FANCI, RTF1, ENSG00000223768, CABP1, SLC4A7, SURF2, ALG14, CD55, HYCC1, AL445645.1, KRT14, FLT3LG, POLD3,
TGFBR3L, ENSG00000249673, PRPF8, STEEP1, ENSG00000280177, ETV3, ZNF850, TIMM22, CRIPT, OXNAD1, ENSG00000236420, IQCH-AS1, MCM8-AS1, MANF, SDAD1, SNX10-AS1, APOBEC3C, ZNF35, CD2AP, OSTF1, CXorf58, CKS1B, DLX1, ENSG00000260475, VKORC1,
CNOT11, ITGAM, ASXL2, AC011481.1, ENSG00000258404, ENSG00000205794, GPCPD1, FKBP1A, EIF4A2, DNAJC2, WASF3, PPM1K-DT, NET1, ENSG00000197582, ENSG00000227028, NR2F2-AS1, ZNF649-AS1, EEIG2, ENSG00000214189, HLA-DMB, TTI1, BYSL, LRRC51, SYDE2, TUBB3,
IFT74, PFKFB4, ULK2, MBOAT7, TRAPPC3, MSMO1, NFE2L2, GTF2H4, F12, CCN2, ZNF543, ARFIP1, SLC9D1, IL34, ZNF460, PKP4, ENSG00000224167, WDR43, TCEANC2, H2BC16P, MAP1LC3B, IQANK1, PSMB1, DIPK2A, DYNC2H1,
GLRX3, PPP6C, MAP3K4, FAM174A, ZNF474-AS1, SLC71A2, CLPB, RN7SKP241, BNC1, TMEM114, TMEM259, DDX17, DSP, WRAP73, CARS1, ENSG00000224616, FAM13C, IK, SNORD24, SPRR5, ZAR1L, ENSG00000224647, CYBC1, CEP162, ENSG00000229498,
LGR6, UTY, PLEKHG3, SRRD, RPS2P3, SLC17A5, AL138899.1, TRAPPC3L, C2CD2L, MIR194-2HG, ENSG00000279329, RAB33B-AS1, TNRC6A, NUP54, BEND3, PIR, SLC25A15, COG8, GMPR2, FBXL13, PDP1, KMT2B, LARS2, CYP51A1-AS1, CNN3,
HMGN3-AS1, AC026471.1, ZNF629, DOT1L, PKD2, ENSG00000280163, BRIP1, MT-CO1, ATP5F1C, ENSG00000257252, LINC02552, MRPL38, RAB5B, OLFM1, ZNF702P, PPP1R3D, ABHD18, MMP1, UNKL-AS1, ENSG00000282413, FASTKD3, TARS2, MIR4510, DNMT3A, OCLN,
ACTN1, DYNC1I2, WDR93, RBMS1, CDK5RAP1, SACS, ENSG00000267598, ENSG00000258675, SERINC3, ARHGAP32, ENSG00000257489, STX16, PIF1, C2CD2, SDHA, ENSG00000248993, ZNF717, SERPINF1, PHKG2, MIR1915HG, ACACA, ARL3, KLHL27, MARCHF7, ADAMTS19,
AL020996.1, BNIP2, UBAP1L, MIR4754, CPEB2, LMAN1L, PHLDA2, ATF3, NLRP1, NBPF25P, OLA1, SEC24C, DNPEP-AS1, ENSG00000258851, PRPF38A, SH3BP4, RAB13, ENSG00000282827, ZNF488, PANO1, AL138831.2, NDUFV3, ENSG00000229539, ENSG00000255968, SPRED1,
MINK1, PPP2R5B, ALAD, ENSG00000253320, SMG1, LZTS2, TTC27, SPTLC2, SNORA73A, AP4M1, MRPL35, SLC39A9, AL031687.1, ENSG00000254483, MIR7973-1, DMXL1, ZNF213, ACTR3, GPN3, ZNF658, AC022146.2, VPS11, AP1S3, MKLN1-AS, TAFA2,
TAF9, ENSG00000279635, AC005786.2, CHKB, DDX19B, ENSG00000181222, AC008734.2, ENSG00000186369, MAPK6, ANKRD13C-DT, IRX2, PLPBP, C11orf98, SLC25A16, ARK2N, ZNF28, EBNA1BP2, CHTF8, MEGF9, ENSG00000282501, DCAF8-DT, ENSG00000227014, CIMIP5, DDX5, BTBD9,
IRAG1-AS1, ATP9B, EEA1, PITPNM1, KPNA2, PIK3CD, SHARPIN, TRIM11, CDC27, TRIAP1, AKIRIN1, MME, LOC730668, PSORS1C1, PHB1, TM9SF2, LMTK2, FAM135A, GEN1, SNORA77B, ZNF30, GPX1, GUSBP2, HIGD2B, RNU5B-1,
SMARCD2, MPI, AC124861.1, ZFYVE26, SLC39A14, MIR4435-1, RILP, NAALADL2, ENSG00000228481, SKP1, ENSG00000213032, TRIO, C16orf95-DT, AKAP13, NGDN, DHX8, ENSG00000268614, AFF4, RPRD1B, LZTS3, TTLL12, STK35, ENSG00000267764, TUBB, PUM3,
SLX4, STIM1, ATP2C1, THAP6, PPFIA3, KANK1-AS1, PXT1, HCFC2, EEF1A1P23, ENSG00000276784, SMAD7, TOLLIP, AP001972.4, SNORD14D, AC008080.3, GRIP1, GUF1, GNB1, DCAF17, CDC42EP1, AP3B2, MRPL33, RGPD8, ZNF367, SNORD53B,
ENSG00000224157, PSMG2, ZNF143-AS1, AC087190.2, ENSG00000238279, TRIM35, AC079414.3, LOC284788, DCLRE1B, DOLPP1, TFAP2C, RHOJ, FSTL4, UQCRC1, ENSG00000236442, ZNF45, SNORD42B, DIXDC1, CFAP20DC, PRPF40A, PI4KA, RNA5SP496, HNRNPA3, TMEM11, IDI2-AS1,
R3HDM1, EEF1A2, ZFP28-DT, TBX3, LINC01852, GNPAT, ZNF850-DT, EHMT2, ZKSCAN3, ENSG00000271380, ZNF195, GALNT6, ENSG00000267519, IGSF9, Z97198.1, UBE2Q1, ACTB, B3GALT9, FOXD1, RIC1, Z99943.1, ZCCHC14, TRIP10, PEX5, LOC100420647,
MSH6, DNAJC25, ARID5A, UEVLD, MLECP1, TIPRL, ELMO3, NINL, BBS12, NCF4, DNAJC24, G3BP2, C8orf44, BUB3, CHD3, RPL37A, TMEM208, SLC48A1, POLI, ENSG00000238266, AC245140.2, ADAMTS7P4, LOC101927993, SYNPO, P3H2,
CDK2AP2, COX6C, ROBO3, CSNK1G1, LINC02891, AC124944.1, RBM48, FAM20B, COMMD6, EFTUD2, C7orf25, VRK1, ELF4, OTUD7B, MSLN, ENSG00000265451, COQ5, FAM178B, ITGB4, ZNF557, SPTBN5, ASF1A, ENSG00000263370, POLR2E, SEC61A1,
PGRMC2, HGSNAT, POLR3H, PSMD13, LRPPRC, MUC1, ENSG00000223741, MALAT1, WDFY3, ENSG00000248231, LETM2, ENSG00000199927, ZNF433, THAP9-AS1, LOC101927413, CAMK1, AC006116.9, ENSG00000270177, SLC6A15, HTT, ZNF475, GRM8, ZNF33A, ZDHHC2, USP19,
IER2, CCDC191, ZNF202, C19orf25, RBM12B-DT, S100A13, SLC30A9, ACTR2, AC008147.1, AC025857.2, ZSWIM9, AKR1D1, PDZD2, ENSG00000270876, PHF5A, KLHL26, SAMD4B, ARMC5, LARP1, PRECSIT, ARHGEF10L, FBXO4, KCTD10, IARS1, GOLGB1,
PIH1D2, VPS36, ENSG00000273571, GOLT1A, ENSG00000236255, ELL, TRIM5, APRT, MTCH1, LOC100507053, ACTG1P14, SLC5A6, ANKRD19P, SACK1F, OSGEP, HDAC4-AS1, DGKB, ROR1-AS1, TTC23L-AS1, RAE1, UBA6-DT, POP7, ZNF211, LINC03050, CARS2,
AC005342.1, UBXN11, OCEL1, ENSG00000269139, LARP4, ATG4C, AC112220.2, ENSG00000271707, ENSG00000256825, EXOC3, ENSG00000279884, DUSP8, SMOC1, ATP10D, AC018761.2, ENSG00000212978, PTPN12, VEPH1, AC092279.1, PSME3IP1, MEA1, MNAT1, HAX1, SMIM10L1, FASTKD1,
AGPAT5, SCN3B, SERTAD3, MPZ, AC108751.4, PARD6A, NABP2, GNPTAB, ZNF628, CCDC85C, NUDT4, RICTOR, POLE2, MRPS27, POLR1C, STXBP6, SIPA1, KMT2D, MIR3122, STK38, AL445307.1, SYTL1, ABTB2, PROCR, SAP30BP,
WASHC5, HELQ, UTP3, NSMF, GPR39, ENSG00000275201, AC008522.1, AL033381.2, SNX18, LINC00957, FUCA1, ACSL3, TNFRSF10C, TMED2, GID4, AC074032.1, UNC13B, SNRNP40, MUC20, NFIA, ENSG00000213128, VAMP4, UBE4A, TIGAR, TINF2,
ZDHHC16, ENDOG, ENSG00000247735, ATXN2-AS, EFCAB14, PISD, OR2L5, NDUFAF4, CCDC3, PURB, TRIM69, KAT2A, TRAM2-AS1, SMARCD1, RPS17, UBLCP1, SMC5, SELENOF, RNU6-1039P, PPA2, LYRM1, CEP131, AL355310.1, ACTR1A, SEC31A,
ENSG00000229647, PICART1, MPP2, ENSG00000116957, RPL17-C18orf32, MIR1915, PTGES3L-AARSD1, UBE2W, HDGFL3, ENSG00000259132, EXTL2, DNAAF2, ZNF784, TRIM4, C1QBP, OR56B3P, CAPRIN2, TMTC2, ZNF584, OR8X1P, ARF6, FUBP3, CIT, OCIAD1, GDPD5,
CAPN12, GNL1, CARMIL2, ENSG00000251015, DNPH1, PIP5K1A, ST7-OT4, HDAC11-AS1, ITM2C, SDCCAG8, VPS37B, CKMT2-AS1, GLUD1, DPH6, HEATR5A-DT, CRYBG2, PIGF, UFSP1, SPG11, PFKM, SNCA, ADPRH, SLC1A5, PIP5KL1, IDH3G,
LOC101927253, PEX3, RTN4IP1, CTSO, GZF1, RNF217-AS1, SMPDL3A, CCSAP, SNORA31, CCDC80, RNF121, SLC35E3, FAAH, THBS4-AS1, KRT16, BRSK2, PSMC2, AP002478.2, AC121761.2, ENSG00000253133, TENT5B, RFNG, DSCC1, BRD3OS, RNU6-1106P,
SNORA7A, ATP6V1F, HTT-AS, ANXA4, SDHAP2, HIBCH, WDR27, POLR2K, ENOPH1, ENSG00000259788, ENSG00000249289, RALGDS, PDCD2P1, CENPK, STN1, ADAM9, DUT-AS1, ANKEF1, POLA2, SLC39A13, FANCA, TM2D2, AMPD2, BRD9, PSMC1,
CTSC, ATF7, PHAF1, AP003068.1, RC3H1, ENSG00000258754, ENSG00000279799, ZNF263, WNT5A, AP001360.1, H3C9P, MAPK8IP3, ZBTB7C, FARP1, ITGAE, TRIM62, RCOR3, KATNB1, TMEM106A, BRWD3, TMEM68, LSM4, ENSG00000196741, PSG8, NREP,
TRIM59-IFT80, AL136164.4, C19orf53, FBXO42, VEZT, ENSG00000271991, MMUT, MESD, GBP6, AC012615.4, RAP2B, ECHDC2, UBQLN4, OTUD7A, ENSG00000232994, USP35, KLF4, LOC100419503, EFCAB13, AC007403.1, ANKMY2, KLF7, TMEM39A, PDZRN3, EHD4-AS1,
ZNF410, RNA5SP18, EIF4B, MSX1, ENSG00000224321, LINC00687, DUSP4, SF3B3, AC087239.1, STYK1, TRIM41, ENSG00000255159, PRP4K, EXO5, ENSG00000249846, ELOVL6, CSRP1, RHPN1-AS1, ENSG00000260576, USF3, PRMT9, FOXJ1, LENG8-AS1, UBE2R2-AS1, PPP1R12B,
VRK3, FAXC, RNA5SP111, KATNAL2, QDPR, BMP8B, CDIP1, AC245014.3, C3AR1, MXD1, DSTN, SLC7A6, AGPAT1, HYAL1, SH2D2A, TOP1, FNIP2, MYL12B, RNF123, USE1, KYAT1, ATP2B4, ACBD4, HYI, MEX3D,
H3C13, QRSL1, RAB12, TOB2, PEX19, EMP2, KRTAP4-6, ARFGEF2, SUCO, ZNF281, IFNAR1, DOP1B, SLC4A2, CCND2, LINC02265, NCOA5, TAX1BP1, GTF2H1, ENSG00000272772, TFIP11-DT, ZNF626, PLXNB1, AC007405.3, SNORD114-28, ZNF354C,
PPID, SNHG7, ENSG00000177822, DUSP16, FBXL14, RMND1, RRM2B, PPDPF, POLR2C, FGD5P1, SCAI, TXNIP, CAMKMT, KDM5C, HDLBP, AC026458.2, ATXN7L3B, ENSG00000230385, AL807752.2, NSUN7, ENSG00000198106, BCKDHA, TJP3, CATIP, MIR548AW,
ZNF512, AKIRIN2, GNPDA1, SH3RF1, Z98752.4, COL6A1, SRRM2, RAI1, RND2, LINC02615, AC005696.1, NEMP2-DT, ENSG00000261147, FBXL3, AL139142.1, PSMC3IP, BTG2, AC018521.3, PSD, ZFAND1, CUTC, CCR5, ENSG00000276718, PUS1, RB1,
AC051619.6, PEX1, AC112236.2, HSPB2, RELCH, HSP90B1, SPICE1, OTUB1, RCAN3, PIERCE1, TMEM106C, RPL23AP79, METTL2A, EGFR, KRABD2, ZNF311, ZNF528, ATP5MG, ENSG00000225975, AC005479.1, UBXN4, ENSG00000237987, RPL14, ABL2, TPM3P9,
DTNB, TRAPPC12, PHGDH, AC012366.1, HPS1, IFT88, LTBP4, ZSCAN23, FLJ33534, AP003419.2, AFF4-DT, NFXL1, LINC02863, ZNF341, S100A1, BSN, KYAT3, ENSG00000167807, RNASE11, ENSG00000280303, EMC8, NEK9, NAT9, PTPN14, UBE3B,
LRMDA, MRPS30, DEPDC5, RNF25, PBX2, SDE2, ESD, TPX2, CXADR, SRCAP, FBXO24, CCDC163, POT1, SMCHD1, RAB8B, REV3L, NPAT, TES, CLEC4OP, APOL2, LINC01728, MRPS21, SP2, ATXN7, ENSG00000229931,
NATD1, ENSG00000268266, ENSG00000269026, TBC1D15, LOXL1, MIRLET7A2, ENSG00000230593, C22orf23, RRP7BP, ACADVL, REEP4, LIAS, SUGT1P1, AL512488.1, KAZALD1-DT, RASIP1, KDM7A-DT, TMOD3, NOL9, F2RL1, MARVELD3, LOC105375747, ZNF280D, AGBL5, AC068205.2,
MSANTD2-AS1, RAD51C, SEC63, TRIM17, TMEM147-AS1, CLASRP, CHMP2A, ENSG00000213513, RNU1-105P, ITGA9-AS1, AL691403.2, ENSG00000279491, ZNF56P, NPHP3-ACAD11, ASGR1, ACAD8, ENSG00000259088, SLC75A1, RHEX, AC005972.1, TACC1, CWC15, TRMT13, ATRN, EPC2,
MLLT1, ENSG00000272663, NHLRC2, PCBP1, ABR, MAPKAP1, AL355112.1, ALKBH1, EGF, PLCD1, SLC25A35, AC012615.1, TIMM9, ENO4, TMEM120B, ABHD11, PLEKHH3, RPS2P10, MIR3611, CROCCP3, LIG4, FAM222A-AS1, NT5E, MIR4999, AP000640.1,
AP000757.2, BBLN, AC104521.1, SMAGP, LOC100533727, CLDN14-AS1, HEMK1, DOCK7-DT, ENSG00000258376, KIAA0753, LRRN4, ATOH1, TOP2A, HERPUD1, SLC38A1, DCP1A, ALKBH3-AS1, POLR2H, ARHGAP28, ENSG00000228327, SSBP1, FAM91A1, ELOA-AS1, OIP5-AS1, AC005759.1,
COXFA4L3, ZNF354B, POLR2J4, FBXO36, MPND, STEAP4, DOC2A, ENSG00000235371, RNU4-2, ZNG1A, PNRC2, ZFP37, ENSG00000241383, TDRP, SOCS3, CSTF3, PRICKLE2-AS3, ELP3, UFD1-AS1, ATPSCKMT, SPECC1L-ADORA2A, ENSG00000226652, CDKL4, ENSG00000263884, F3,
RPL5P24, TMEM45A, HSPA6, AL596244.1, HERC4, MCUR1, MIR4276, ZNF765, ARFGAP1, UBE2L3, RAB33B, SNORA10, POM121C, LINC01775, TNFSF9, LRRC57, OTULIN, AC005523.1, RNU1-32P, HTD2, PLEKHF1, PGAP1, ZNF219, PSMC6, REPS1,
ERBB3, DNHD1, AC025423.1, NT5DC1, SLC11A2, DUT, STT3A-AS1, RNF168, NDFIP1, AC010487.3, TAF1, S100A6, LRR1, SOWAHC, SSBP4, RRP1B, CYLD-AS1, TBC1D17, NARS1, AL139288.1, FARS2, ENSG00000219993, ZNF441, LUARIS, PTPRF,
FRG1HP, DHFR2, RCE1, TCEA1, MAPDA, ENSG00000250767, QRICH1, TGM5, TMCC1-DT, RNA5SP234, ABCA3, SRP72P2, LINC02159, FCF1, LZTFL1, NELFA, ZNF75A, PKN3, NEK11, ENSG00000261759, MIR7155, GJA5, LCN12, LINC01589, SNRPF-DT,
ENSG00000258446, SEC23B, ENSG00000245322, ADISSP, NOG, MED14P1, PPP1R11, DDR1, HEBP2, EDRF1, PLEKHJ1, BMPR1A, KC877392.1, LINC00578, KRT16P5, RPL8P5, CYP1B1, ENSG00000204709, S100A8, SMIM36, ARHGEF19, ENSG00000283563, RTKN2, SSX2IP, ADPRHL1,
ENSG00000256100, ENSG00000273654, TCEA2, DGAT2-DT, METTL14-DT, SLC35E2B, GLS, ENSG00000266824, ASCC3, AC137630.2, ENSG00000256377, LOC105370969, AC079174.1, ENSG00000270255, AL049794.2, TCF7, ENSG00000272346, ATG12, ENSG00000227543, ELAC1, ENSG00000230216, NDUFAF8, VDAC2, OPRL1, RPL13,
MAP3K14, AC007216.2, CHST15, CMTR1, AL121583.1, AP003476.1, AL731577.2, AXIN2, MATN1-AS1, LINC00324, LINC01133, C10orf143, NRN1L, BET1L, SDHAP1, EVPLL, FOXO4, CLASP1, MAPRE3, MAN2B2, VPS4A, ENSG00000269153, ENSG00000241990, C17orf100, ALKBH8,
DDC-AS1, AKT1S1, ENTREP3, ZKSCAN2-DT, ENSG00000257345, ZFHX2, TJP1, SHPRH, ADAMTSL5, AL359711.2, TMEM184C, NR6A1, FAM222B, ENSG00000267446, RNU6ATAC32P, MED30, UBOX5, MAML2, SNX13, TTF2, INTS10, SLC41A3-AS1, AC022098.4, CCT5, SNORD12C,
EME1, GSDMC, DYRK1B, NSMCE1, MIB2, ANKAR, RSF1, BAIAP2-DT, RASAL2, EIF3J, SCG5, SPATA32, CDC26, SCARNA16, MIR6508, FOXA1, CLDN1, NBEAL2, LYPD5, ENSG00000277563, MVB12B, DMWD, MIS12, IGF2BP3, MEMO1,
AL132801.1, RBMS3-AS3, AC011595.2, COX6B2, PLAC8, SYNJ1, RRP36, ZNF704, CHMP7, LOC100422399, ENSG00000223473, ENSG00000220412, FGF8, ENSG00000163156, NSA2, ASTN2, HMGN1P33, INO80C, WDR62, ENSG00000225981, KLK11, AC016876.3, FAN1, PLA2G4D, SACK1G,
DBIL5P, RAET1G, AUP1, PHYKPL, ARID1B, ANKRD42, RN7SL736P, RIMKLA, ZMYM4, ENSG00000257303, GCKR, RNA5SP22, SUMO2, METAP2, NOP14, CLEC16A, PTPRM, GPX2, GMDS, TRBV30, RSRC2, TRIM14, PHF19, CAPNS1, AL139246.4,
ARHGEF3, BARX2, RHBDD1, RMDN3, LOC105372165, SWSAP1, ENSG00000260342, CNBP, ENSG00000277511, ABCC5-AS1, EVA1B, ECSIT, NOC3L, EZR, RNU6-301P, DDI2, MYOM3, RNU6ATAC33P, MIR1269B, MYBBP1A, PRICKLE3, ENSG00000133961, LINC01013, ENSG00000243961, BCL11B,
H2AC16, EEF1E1, EEF2K, RPS7, SEMA4A, ENSG00000227096, RELA, LINC00971, UQCC5, WDR91, FAM117B, PATL2, CCDC71, JUN, WFDC3, RNU6-586P, LCMT1, AC019197.1, CASZ1, AC092546.1, ENSG00000204060, SART3, ZFYVE28, PCBP1-AS1, ABCA9,
FGFBP2, LRP11, KIAA1586, FASTKD4, CLK4, SF3B1, NFE2L1, CHMP6, RNA5SP283, GAREM1, ACYP2, SOX6, DENND6A, VMA22, VTRNA1-1, RNF216, ATRAID, CITED2, CARM1, SNORA16A, APPBP2, CDC50B, DRC4, RNVU1-22, TLN1,
DBNL, AFP, DENND4A, RN7SL531P, SEMA4C, EYA3, C1orf105, THYN1, AL121890.2, IL1R1, POU2F1, ENSG00000260519, HDAC4, AC004054.1, FYRD1, BLOC1S3, PDSS2, GFER, OSCAR, ANKRD13D, ACLY, AL157400.5, MKNK2, AC108136.1, ZFPM1,
TMEM65, RUSC2, MARCHF3, RNVU1-31, ZDHHC17, KIFBP, HNRNPF, PLEKHM1, RNU5E-6P, TAF1C, LINC01920, ENSG00000260658, AC008731.1, RIOK3, ENSG00000269473, GAPDHP74, PSEN1, SPATA2L, MYO3B, AC069185.1, ENSG00000262728, PHIP, RXYLT1-AS1, HERC6, GNPNAT1,
SIRT2, MIR759, ENSG00000231770, MEAF6, PPP1R10, ARAP2-AS1, CIB2, TNFAIP8, PLEKHA7, TCAM1P, CYYR1-AS1, ENSG00000176183, CCNY, ASB8, RBM45, RPA1, GRIA2, GTF2IRD1, RGMA, DISP3, AEBP2, LUZP1, DNAJC19, THRAP3, ZBTB11-AS1,
TLCD2, TTC16, INPP5F, MREG, ENSG00000279708, LINC02243, CPNE7, SHTN1, LONP2, AC097532.2, RAPGEF2, CBX8, HGFAC, ZSWIM4, AC084346.1, H3-3A, GAPDH, ZNF331, AP1M1, ZNF350, MAN2C1, UQCR11, TBL3, GAS2L1, RASD1,
ENSG00000258018, SPATS2, INTS6-AS1, PPP1CC, DTX3L, SEMA3F, MRPL24, ENSG00000270954, ZNF878, AP000911.1, NUDT16L1, PPP1R13B, INO80B, CDKAL1, IFT140, TPM4, ENSG00000229334, ENSG00000146147, NIPSNAP1, TMEM95, AC144450.1, CDAN1, ENSG00000239944, COXFA4L2, PRSS51,
LYPLA2, MAIP1, AC025165.5, ENSG00000251011, IQCH, CYP51A1, API5, ZFP64, OVOS2P, LINC02739, AL031848.2, ENSG00000253125, NCF4-AS1, ENSG00000244541, AOPEP, DNM1L, ABRAXAS2, EIF4A1, VOPP1, CCDC174, ZNF609, PIK3C2B, ENSG00000243925, MIR4530, ATF7IP,
NTNG2, FAABTP, ENSG00000249293, TESMIN, ALDH7A1, NUBPL, ANO4, ENSG00000225979, RDH10, GPAT3, KTN1, ENSG00000260093, LCA5, RNA5SP157, RLIM, ENSG00000214067, DEF6, CDK20, DCXR-DT, HECW2, SP1, ENSG00000258957, MDGA1, PRELID3B, CRELD2,
RDH11, RALGAPA1, HMGA2, AC025576.2, ENSG00000267582, MEF2C, ENSG00000269038, UBE3A, GNAS, GAS5, MIR3143, RNA5SP44, FMC1-LUC7L2, LINC01960, AC090844.2, ARHGEF11, PMS2P4, SPOCD1, CCDC121, ZNF667-AS1, ZNF341-AS1, LOC124905134, MED15, HACL2, STAT2,
RNU6-588P, RPS21, AC145285.6, AC087289.2, ABCA5, AL138767.2, CCNB2, CFAP53, TAF5, PTGFR, CLIP2, BEGAIN, ZNF823, TRIM28, SLC71A1, LINC01431, CLEC2D, ENSG00000229766, MMP3, H2BC14, PHACTR2, APOA5, ABCG1, NR2C2AP, SUPT7L,
CCDC28A-AS1, AC012409.4, CDC20, MTIF3, ATP6V1D, HEXA, PAXIP1, MORC4, ZNF816-ZNF321P, RAB11FIP3, LRRC7, P4HTM, CRHR1, EVPL, RPL32, SOX5, TBC1D19, RHBDL2, SLC20A1, AL109811.4, TRAPPC10, FXYD5, RASSF6, ZNF761, DAXX,
COA4, CCDC138, ENSG00000261884, RNASEH2B, TAF7, NDUFB2-AS1, NME1, PTPRK, AC073263.1, AC105935.1, NDUFAF2, ACP6, ENSG00000225511, RGS14, D2HGDH, LRRC74B, ARL15, FLOT1, LINC01550, ZDHHC18, BCL2L11, GDA, PANK1-AS1, CEPT1, RBM23,
TVP23B, STAG2, AC007249.1, CPNE1, ERCC6, AC073957.1, AC116036.2, KNTC1, LOC124903420, CYB561A3, GRB7, MIR638, ENSG00000206145, RPS20, ABCC3, GALNT12, FBF1, OR9G1, AC069148.1, MAP4K1, PLAU, NPIPB8, MVP, ENSG00000267199, SETDB1,
LOC105371240, AFG3L2, FBXW7, VGLL3, DSG3, FOXK2, LINC01011, POPDC3, ENSG00000268015, AC004231.3, FAM25A, ANO8, LINC00922, ENSG00000267552, LFNG, ENSG00000282206, GTF3C1, SERPINB13, SNORD101, ENSG00000229559, CARD8, UBXN1, MROH2A, HIVEP2, ZNF563,
FHOD1, MAPK6-DT, ENSG00000176510, LINC02482, LEMD3, RPL7A, RAB3IP-DT, AC126763.1, RPS6KA5, ENSG00000223725, MIR3912, IFT54, SNORD46, EMC6, MGAT1, ENSG00000139323, ST8SIA1, GLRX2, LYRM9, SDR16C5, DTNBP1, H1-10, NCOA3, ARHGAP12, AP5S1,
RNF224, H2BC18, PGBD2, DNAJC28, UMAD1, AC006357.1, DNAJB5-DT, ZNF697, PRUNE1, CNP, EMILIN2, PARP1, AC092435.1, LIN28B, ENSG00000266929, SFN, SNHG32, LLPH, CLEC9A, DTD1, TNFRSF21, ENSG00000224412, MYH9, AC080129.1, PICALM,
DNAJC11, CSK, LZIC, PSMA3, PPP1R8, IFNWP19, DYNC1LI2-DT, SOWAHB, ENSG00000258999, PAFAH1B1, SLC3A2, SSR1, PAXBP1, LINC02261, DTWD1, USP54, ZNF354A, AP002008.1, NOL7, LINC01829, GLT8D1, PAM16, GTF2A1, ZNF814, AC010198.1,
CLN8-AS1, KDM6B, KIF18B, VCP, AC242426.2, ENSG00000247324, MTFR2, SCMH1-DT, TMEM38A, WWC1, BCL6, ENSG00000255992, AC006037.1, ZNF552, NBEAL1, THSD4, ZFP91, IFNGR1, MIR4512, VTRNA2-1, MCRS1, GREB1L, PADI1, ZBTB41, CACNB3,
ENSG00000271426, RNU2-4P, GAD1, GAS2L3, RNU5F-1, CAV2, ASS1, MRPL11, ZNF526, ENSG00000235497, LRP4, CDK12, NUFIP2, RPS19BP1, PPM1L, FAM81A, SLC35G1, AC108097.1, GET3, GPR85, TMEM70, NQO1, MTRFR, SLC25A22, MICALL1,
LRRC71, STAT4, LRRC58, SMPD2, SLC12A9, FAM76A, RASSF2, CUL9, LINC01572, MRPL55, SRRM5, ABLIM1, ENSG00000242073, PTPN1, POLR2I, LSM14B, RNU6ATAC, LINC03100, ENSG00000272617, CNOT12, MTND2P28, ENSG00000258924, SAMD10, PLA2G4F, AC108134.3,
OSTM1, PHF13, FBXL20, RNU1-2, MED1, ZNF25, C8orf82, NES, ALG10B, TCP11L1, KMT5C, LINC00520, CSDE1, ENSG00000236751, PARP12, ZNF891, TXNRD1-AS1, PYGO2, HAVCR2, ARG2, RHOC, ENSG00000239995, ENSG00000273249, ENSG00000258728, ADGRG1,
ENSG00000237550, DENND4B, DLGAP4-AS1, ENSG00000227398, ENSG00000260173, FAHD2B, TAB2, ENSG00000269107, BAX, KMT2E, ENSG00000257847, LRIG2-DT, COA6, ZNF529-AS1, AC139718.2, TAF1A-AS1, AC025283.2, DDRGK1, ZNF276, ZNF718, RANBP1, PPIF, AC018358.1, SPX, HSPBAP1,
TFIP11, MMS19, BIRC6, CEACAM1, NOXA1, FRMPD1, LINC02392, TMEM219, MT-TG, ENSG00000226604, BLOC1S1, EIF2AK3-DT, SPECC1L, ARHGAP45, ENSG00000237301, CLUH, AL031668.1, MGME1, ENSG00000234076, SDCBP2, DAOA, RPLP2P4, ATP6V0A1, RCCD1, AL160291.1,
ENSG00000267422, TTC3, AL109945.1, ARHGAP21, L3MBTL2, FBN2, LINC02593, ENSG00000254732, ALCAM, NUP88, SLC2A11, ZNF582-DT, AEN, TFPT, GLI1, HSD17B2, ANAPC2, ERCC4, CPT1C, IGDCC4, ENSG00000279698, LSP1, MGST1, EMC3, GNAI3

Factor: PRMT1 (protein arginine methyltransferase 1)
